multiple mitochondrial dysfunctions syndrome 7
Rattus norvegicus, Rat Genome Database disease ontology annotations

A multiple mitochondrial dysfunctions syndrome characterized by a clinical spectrum ranging from neonatal fatal glycine encephalopathy to an attenuated phenotype of developmental delay, behavioral problems, limited epilepsy, and variable movement problems that has material basis in homozygous or compound heterozygous mutation in the GCSH gene on chromosome 16q23.

Identifier: DOID:0070733
Synonyms: GCSH-related condition; MMDS7
Parent terms: is a autosomal recessive disease; is a multiple mitochondrial dysfunctions syndrome
Evidence codes: ISO sequence orthology

Genes annotated directly (1):
- Gcsh (glycine cleavage system protein H): ISO from OMIM; ISO from ClinVar PMID:25741868
